GO term: L-alanine:glyoxylate transaminase activity
Species: Xenopus laevis
Database: Gene Ontology annotations
Description: Catalysis of the reaction: L-alanine + glyoxylate = pyruvate + glycine.
Identifier: GO:0008453
Synonyms: alanine-glyoxylate aminotransferase activity; alanine-glyoxylate transaminase activity
Parent terms: is a L-alanine:oxo-acid transaminase activity
Aspect: molecular function
Evidence codes: IEA electronic annotation; ISS sequence or structural similarity

Genes annotated directly (4):
- agxt.L (alanine--glyoxylate and serine-- pyruvate aminotransferase L homeolog): enables, IEA
- agxt.S (alanine--glyoxylate and serine-- pyruvate aminotransferase S homeolog): enables, IEA
- agxt2.L (alanine--glyoxylate aminotransferase 2 L homeolog): enables, IEA
- mgat4a.L (alpha-1,3-mannosyl-glycoprotein 4-beta-N-acetylglucosaminyltransferase A L homeolog): enables, ISS
